Organism: Rattus norvegicus
Source: Gene Ontology annotations
Aspect: molecular function
Evidence codes: IBA biological aspect of ancestor; IEA electronic annotation; ISO sequence orthology; ISS sequence or structural similarity

Genes annotated directly (2):
- Wdr44 (WD repeat domain 44): enables, ISS; IBA; ISO
- Tssc4 (tumor suppressing subtransferable candidate 4): enables, ISS; IBA; ISO

Genes annotated directly: enables, ISO (15):
Epn1 Hspbp1 Csn1s1 Calm2 Trim15 Gopc Prdx4 Nfkbia Xaf1 C1r Nosip Cd69 Tnfaip8 Calm3 Calm1

Genes annotated directly: enables, IEA; ISO (4):
- Sqstm1 (sequestosome 1)
- Erfe (erythroferrone)
- Ttr (transthyretin)
- Usp9x (ubiquitin specific peptidase 9, X-linked)

Further genes annotated to more specific terms (91):
Cabp1, Tacc3, Myt1l, Lrrc15, Stk11ip, Tmsb4x, Brap, Ywhab, Vopp1, Ywhae, Casq1, Pmepa1, Tmc8, Cdkn1a, Tarbp2, Sec14l1, Kifbp, Upf3a, Impact, Rbck1, Tmsb4xl2, Adarb2, Insig1, Spi1, Tmsb15b2,
Mdfi, Ackr2, Tmem25, Ctnnd1, Npr3, Inhba, Hrc, Casq2, Naglu, Ttc36, Pdcd5, Zar1, Hspa5, Inha, Slc39a4, Fth1, Grem2, LOC120094392, Castor1, Clu, Tmsb10l2, Thra, Ctla4, Sri, Mgrn1,
Znfx1, Snca, Stat3, Sufu, Ddx56, Tmsb10, Cd59b, Dbn1, Sfn, Ywhag, Pxn, Plin1, Nbl1, Trem1, Tmsb15a, Sdcbp, Sag, Fstl4, Sesn2, Laptm5, Dzip1, Smo, Flna, Nck1, Grm1,
Grem1, Cd46, Ifit1, Ikbip, AABR07029741.3, Insig2, Cer1, Znrd2, Nfkb1, Lcn2, Ywhaz, Smad6, Tnfrsf22, Gabarap, Ackr5, Nfkbie

GO term: molecular sequestering activity
Binding to a specific molecule to prevent it from interacting with other partners or to inhibit its localization to the area of the cell or complex where it is active.
Identifier: GO:0140313
Parent terms: is a molecular_function
Child terms with annotated genes: protein sequestering activity (76); receptor decoy activity (6); metal ion sequestering activity (8); RNA sequestering activity (4)
